# histiocytic sarcoma

Organism: Rattus norvegicus
Source: Rat Genome Database disease ontology annotations
Evidence codes: ISO sequence orthology

A histiocytic and dendritic cell cancer that is characterized by the presence of neoplastic cells with morphologic and immunophenotypic characteristics similar to those seen in mature histiocytes.

Genes annotated directly (3):
- Dclre1c (DNA cross-link repair 1C): ISO from ClinVar PMID:11336668
- Rag1 (recombination activating 1): ISO from ClinVar PMID:10891452
- Rag2 (recombination activating 2): ISO from ClinVar PMID:10777560

Identifier: DOID:0080915
Synonyms: histiocytic medullary reticulosis; histiocytic sarcomas; malignant histiocytosis; malignant midline reticulosis; malignant reticulosis; Stewart's granuloma
Parent terms: is a malignant histiocytic disease; is a histiocytic and dendritic cell cancer
